GO term: choline kinase activity
Species: Candida albicans SC5314
Database: Gene Ontology annotations
Description: Catalysis of the reaction: ATP + choline = ADP + choline phosphate + 2 H+.
Identifier: GO:0004103
Parent terms: is a kinase activity; is a phosphotransferase activity, alcohol group as acceptor
Aspect: molecular function
Evidence codes: IBA biological aspect of ancestor

Genes annotated directly (1):
- CAALFM_C305300CA (bifunctional choline kinase/ethanolamine kinase): enables, IBA
